Organism: Homo sapiens
Source: miEAA, NPInter mature

microRNAs (60):
- hsa-miR-105-3p
- hsa-miR-106a-3p
- hsa-miR-106b-3p
- hsa-miR-132-3p
- hsa-miR-15a-3p
- hsa-miR-15b-3p
- hsa-miR-16-1-3p
- hsa-miR-17-3p
- hsa-miR-193a-3p
- hsa-miR-193b-3p
- hsa-miR-195-3p
- hsa-miR-198
- hsa-miR-20a-3p
- hsa-miR-20b-3p
- hsa-miR-2110
- hsa-miR-2117
- hsa-miR-212-3p
- hsa-miR-221-3p
- hsa-miR-29a-3p
- hsa-miR-29b-2-5p
- hsa-miR-29c-3p
- hsa-miR-302a-3p
- hsa-miR-302b-3p
- hsa-miR-302c-3p
- hsa-miR-302d-3p
- hsa-miR-302e
- hsa-miR-3065-3p
- hsa-miR-3176
- hsa-miR-3179
- hsa-miR-3182
- hsa-miR-372-3p
- hsa-miR-373-3p
- hsa-miR-374b-3p
- hsa-miR-421
- hsa-miR-423-3p
- hsa-miR-424-3p
- hsa-miR-431-3p
- hsa-miR-455-3p
- hsa-miR-491-3p
- hsa-miR-495-3p
- hsa-miR-497-3p
- hsa-miR-513a-3p
- hsa-miR-519d-3p
- hsa-miR-520a-3p
- hsa-miR-520b-3p
- hsa-miR-520c-3p
- hsa-miR-520d-3p
- hsa-miR-520e-3p
- hsa-miR-520g-3p
- hsa-miR-520h
- hsa-miR-526b-3p
- hsa-miR-541-3p
- hsa-miR-548d-3p
- hsa-miR-548s
- hsa-miR-548x-3p
- hsa-miR-654-3p
- hsa-miR-6838-5p
- hsa-miR-9-3p
- hsa-miR-92a-2-5p
- hsa-miR-93-3p

microRNA set: ZNF362
